Kinase: EPHA3 (EPH receptor A3)
Species: Homo sapiens
Database: KEA3, STRING.bind library
Content: physical partners from STRING

Interacting proteins (59):
- PAK3 (p21 (RAC1) activated kinase 3)
- EPHA4 (EPH receptor A4)
- YES1 (YES proto-oncogene 1, Src family tyrosine kinase)
- RAC2 (Rac family small GTPase 2)
- MAGI3 (membrane associated guanylate kinase, WW and PDZ domain containing 3)
- SGK3 (serum/glucocorticoid regulated kinase family member 3)
- CALM2 (calmodulin 2)
- NUMB (NUMB endocytic adaptor protein)
- BIRC6 (baculoviral IAP repeat containing 6)
- A1BG-AS1 (A1BG antisense RNA 1)
- EFNB1 (ephrin B1)
- TP53 (tumor protein p53)
- DLG5 (discs large MAGUK scaffold protein 5)
- GRAP2 (GRB2 related adaptor protein 2)
- GRIN1 (glutamate ionotropic receptor NMDA type subunit 1)
- SRC (SRC proto-oncogene, non-receptor tyrosine kinase)
- EPHA7 (EPH receptor A7)
- EFNA1 (ephrin A1)
- EPHA2 (EPH receptor A2)
- LCK (LCK proto-oncogene, Src family tyrosine kinase)
- EPHA6 (EPH receptor A6)
- BLK (BLK proto-oncogene, Src family tyrosine kinase)
- CRK (CRK proto-oncogene, adaptor protein)
- EFNA2 (ephrin A2)
- PAK1 (p21 (RAC1) activated kinase 1)
- PTPN1 (protein tyrosine phosphatase non-receptor type 1)
- NUMBL (NUMB like endocytic adaptor protein)
- PDZD2 (PDZ domain containing 2)
- NCAM1 (neural cell adhesion molecule 1)
- EFNB3 (ephrin B3)
- EFNA4 (ephrin A4)
- EPHA1 (EPH receptor A1)
- EFNA5 (ephrin A5)
- CDC42 (cell division cycle 42)
- FYN (FYN proto-oncogene, Src family tyrosine kinase)
- PAK2 (p21 (RAC1) activated kinase 2)
- RAC3 (Rac family small GTPase 3)
- EFNA3 (ephrin A3)
- AP2S1 (adaptor related protein complex 2 subunit sigma 1)
- GRB2 (growth factor receptor bound protein 2)
- PATJ (PATJ crumbs cell polarity complex component)
- ADAM10 (ADAM metallopeptidase domain 10)
- GRAPL (GRB2 related adaptor protein like)
- IGDCC3 (immunoglobulin superfamily DCC subclass member 3)
- FGR (FGR proto-oncogene, Src family tyrosine kinase)
- NGEF (neuronal guanine nucleotide exchange factor)
- RHOA (ras homolog family member A)
- GRID2IP (Grid2 interacting protein)
- GRAP (GRB2 related adaptor protein)
- CASK (calcium/calmodulin dependent serine protein kinase)
- EPHA5 (EPH receptor A5)
- RAC1 (Rac family small GTPase 1)
- LYN (LYN proto-oncogene, Src family tyrosine kinase)
- NCK1 (NCK adaptor protein 1)
- RUFY1 (RUN and FYVE domain containing 1)
- HCK (HCK proto-oncogene, Src family tyrosine kinase)
- RUFY2 (RUN and FYVE domain containing 2)
- EFNB2 (ephrin B2)
- LNX1 (ligand of numb-protein X 1)
